# G protein-coupled receptor heterodimeric complex

Organism: Danio rerio
Source: Gene Ontology annotations
Aspect: cellular component
Evidence codes: IBA biological aspect of ancestor

A protein complex that contains two G protein-coupled receptors (GPCRs) of different subtypes. Formation of a GPCR heterodimer may alter the functional property of the GPCR.

Genes annotated directly: part of, IBA (4):
- gabbr1a (gamma-aminobutyric acid type B receptor subunit 1a)
- gabbr1b (gamma-aminobutyric acid type B receptor subunit 1b)
- gabbr2 (gamma-aminobutyric acid type B receptor subunit 2)
- gpr156 (G protein-coupled receptor 156)

Identifier: GO:0038039
Synonyms: G-protein coupled receptor heterodimer; G-protein coupled receptor heterodimeric complex; GPCR heterodimer
Parent terms: is a G protein-coupled receptor dimeric complex
